Organism: Homo sapiens
Source: Harmonizome dataset GeneRIF Biological Term Annotations
Set type: biological term
Association: gene-biological term associations from literature-supported statements describing functions of genes
Measurement: association by literature curation

Genes (9):
- CCND1 (cyclin D1)
- E2F1 (E2F transcription factor 1)
- MIR329-1 (microRNA 329-1)
- MIR330 (microRNA 330)
- RB1 (RB transcriptional corepressor 1)
- SRSF2 (serine and arginine rich splicing factor 2)
- TP53 (tumor protein p53)
- TP53BP1 (tumor protein p53 binding protein 1)
- TRIM28 (tripartite motif containing 28)

Gene set: e2f1mediated
